RWDD4 (Homo sapiens): relations recorded in MSigDB transcription factor motif sets

RWDD4 has its expression controlled by ELK1; ETS1; ETS2; TFAP4.